PMC7584866-12041 2020 1233 MOESM2 ESM.xlsx-44 Lung Up eQTL Fst 05-Unnamed 3
Homo sapiens, Enrichr library Rummagene signatures

Study: PMC7584866
Set type: gene sets mined from supplementary tables of open-access papers
Resource: https://rummagene.com/

Labelled up (14):
CHPT1 CRYAB CYBRD1 FMO2 FMO3 INPP4B JMJD6 MXRA7 PPP1CB PTPRZ1 SKAP2 USP53 WASL ZBTB20
